# Mlxip

Organism: Mus musculus
Source: miEAA, miRTarBase mature

microRNAs (9):
mmu-miR-136-5p, mmu-miR-17-5p, mmu-miR-1894-5p, mmu-miR-3097-3p, mmu-miR-329-3p, mmu-miR-3473c, mmu-miR-362-3p, mmu-miR-717, mmu-miR-7b-5p
